Gene list: TG(18:2(9Z,12Z)/18:0/20:3n6)
Species: Homo sapiens
Database: Harmonizome dataset HMDB Metabolites of Enzymes
Link: http://www.hmdb.ca/metabolites/HMDB52444
Set type: metabolite
Association: protein-metabolite associations by manual literature curation
Measurement: association by literature curation

Genes (34):
- APOA1 (apolipoprotein A1)
- APOA4 (apolipoprotein A4)
- APOA5 (apolipoprotein A5)
- APOB (apolipoprotein B)
- APOC3 (apolipoprotein C3)
- APOE (apolipoprotein E)
- CD36 (CD36 molecule (CD36 blood group))
- CEL (carboxyl ester lipase)
- CES1 (carboxylesterase 1)
- CETP (cholesteryl ester transfer protein)
- CPT1A (carnitine palmitoyltransferase 1A)
- CPT1B (carnitine palmitoyltransferase 1B)
- CPT2 (carnitine palmitoyltransferase 2)
- DGAT1 (diacylglycerol O-acyltransferase 1)
- DGAT2 (diacylglycerol O-acyltransferase 2)
- LIPA (lipase A, lysosomal acid type)
- LIPC (lipase C, hepatic type)
- LIPE (lipase E, hormone sensitive type)
- LIPF (lipase F, gastric type)
- LIPG (lipase G, endothelial type)
- LPL (lipoprotein lipase)
- MGLL (monoglyceride lipase)
- MOGAT1 (monoacylglycerol O-acyltransferase 1)
- MOGAT2 (monoacylglycerol O-acyltransferase 2)
- MOGAT3 (monoacylglycerol O-acyltransferase 3)
- MTTP (microsomal triglyceride transfer protein)
- P4HB (prolyl 4-hydroxylase subunit beta)
- PLB1 (phospholipase B1)
- PNLIP (pancreatic lipase)
- PNLIPRP1 (pancreatic lipase related protein 1)
- PNLIPRP2 (pancreatic lipase related protein 2 (gene/pseudogene))
- PNPLA3 (patatin like domain 3, 1-acylglycerol-3-phosphate O-acyltransferase)
- PNPLA4 (patatin like domain 4, phospholipase and triacylglycerol lipase)
- SLC27A1 (solute carrier family 27 member 1)
